reciprocal meiotic recombination
Sus scrofa, Gene Ontology annotations

The cell cycle process in which double strand breaks are formed and repaired through a single or double Holliday junction intermediate. This results in the equal exchange of genetic material between non-sister chromatids in a pair of homologous chromosomes. These reciprocal recombinant products ensure the proper segregation of homologous chromosomes during meiosis I and create genetic diversity.

Identifier: GO:0007131
Synonyms: gene conversion with reciprocal crossover
Parent terms: is a reciprocal homologous recombination; is a meiotic cell cycle process; part of meiosis I
Child terms with annotated genes: meiotic joint molecule formation (1); resolution of meiotic recombination intermediates (14); meiotic DNA double-strand break processing involved in reciprocal meiotic recombination (1); meiotic strand invasion involved in reciprocal meiotic recombination (1); chiasma assembly (1); double-strand break repair involved in meiotic recombination (11)
Aspect: biological process
Evidence codes: IBA biological aspect of ancestor; IEA electronic annotation; ISS sequence or structural similarity

Genes annotated directly (5):
- C1orf146: involved in, IBA; IEA
- TEX11 (testis expressed 11): involved in, IBA; IEA
- TOP6BL (TOP6B like initiator of meiotic double strand breaks): involved in, IBA; IEA
- TRIP13 (thyroid hormone receptor interactor 13): involved in, IBA; IEA; ISS
- UCHL3 (ubiquitin C-terminal hydrolase L3): involved in, ISS

Genes annotated directly: involved in, IEA (7):
- SHOC1 (shortage in chiasmata 1)
- UBR2 (ubiquitin protein ligase E3 component n-recognin 2)
- PSMC3IP (PSMC3 interacting protein)
- SPO11 (SPO11 initiator of meiotic double strand breaks)
- SYCP1 (synaptonemal complex protein 1)
- MEIOB (meiosis specific with OB-fold)
- A0A5G2R093

Genes annotated directly: involved in, IBA (6):
- CNTD1 (cyclin N-terminal domain containing 1)
- MSH4 (mutS homolog 4)
- RAD51C (RAD51 paralog C)
- RAD54B (RAD54 homolog B)
- RAD54L (RAD54 like)
- RFFL (ring finger and FYVE like domain containing E3 ubiquitin protein ligase)

Genes annotated directly: involved in, IEA; IBA (4):
- MND1 (meiotic nuclear divisions 1)
- SYCE3 (synaptonemal complex central element protein 3)
- DMC1 (DNA meiotic recombinase 1)
- CCNB1IP1 (cyclin B1 interacting protein 1)

Further genes annotated to more specific terms (23):
ANKLE1, BRCA2, BRIP1, BRME1, C1H14orf39, CENPS, CENPX, EME1, EME2, ERCC4, FANCD2, FANCM, FIGNL1, FIRRM, HFM1, HSF2BP, MUS81, RMI1, SLX4, SWSAP1, TOP2B, ZCWPW1, ZSWIM7
